Organism: Drosophila melanogaster
Source: Gene Ontology annotations
Aspect: biological process
Evidence codes: IDA direct assay; IGI genetic interaction; IMP mutant phenotype; TAS traceable author statement

Genes annotated directly (9):
- Desat1 (Desaturase 1): involved in, IDA PMID:22292044
- dsf (dissatisfaction): involved in, TAS PMID:12486700; IMP PMID:9023356
- Dysb (Dysbindin): involved in, IMP PMID:22049342
- fru (fruitless): involved in, TAS PMID:12486700; IMP PMID:15959468; IGI with Tbh PMID:20967276; IMP PMID:20967276
- qtc (quick-to-court): involved in, IDA PMID:22292044
- Sh (Shaker): involved in, IDA PMID:22292044
- SIFa (SIFamide): involved in, IMP PMID:17126293; IMP PMID:26469541; IMP (part of male mating behavior) PMID:41035691
- SIFaR (SIFamide receptor): involved in, IMP PMID:26469541; IMP PMID:41035691
- Tbh (Tyramine beta hydroxylase): involved in, IGI with fru PMID:20967276

GO term: mating behavior, sex discrimination
The behavior of individuals for the purpose of discriminating between the sexes, for the purpose of finding a suitable mating partner.
Identifier: GO:0048047
Synonyms: mating behaviour, sex discrimination
Parent terms: is a mating behavior
